NSG2 (Homo sapiens): relations recorded in MSigDB transcription factor motif sets

NSG2 has its expression controlled by CEBPA; FOXA1; FOXA2; FOXC1; FOXF2; FOXI1; FOXJ1; FOXJ2; FOXO1; FOXO4; FOXQ1; HAND1; ITGAL; LMO2; MEIS1; MYOD1; MYOG; NHLH1; POU1F1; REPIN1; STAT4; TAL1; TCF3.